Organism: Xenopus tropicalis
Source: Alliance of Genome Resources disease annotations
Evidence codes: IEA electronic annotation

Associated genes (1):
- vps41 (VPS41, HOPS complex subunit): implicated via orthology, IEA based on VPS41 (Hsa)

Disease: autosomal recessive spinocerebellar ataxia 29
An autosomal recessive cerebellar ataxia characterized by delayed motor development in early infancy followed by difficulty walking due to an ataxic gait or inability to walk, hypotonia, and variably impaired intellectual development that has material basis in homozygous or compound heterozygous mutation in the VPS41 gene on chromosome 7p14.
Identifier: DOID:0070410
Synonyms: Barakat-van Ham-Kaya syndrome; BAVAHAKA; NEDHCA; neurodevelopmental disorder with hypotonia and cerebellar ataxia; SCAR29
Parent terms: is a autosomal recessive cerebellar ataxia
